GO term: multivesicular body
Species: Candida parapsilosis CDC317
Database: Gene Ontology annotations
Description: A type of endosome in which regions of the limiting endosomal membrane invaginate to form internal vesicles; membrane proteins that enter the internal vesicles are sequestered from the cytoplasm.
Identifier: GO:0005771
Synonyms: multivesicular endosome; MVB; MVE
Parent terms: is a late endosome
Aspect: cellular component
Evidence codes: IEA electronic annotation

Genes annotated directly (2):
- APE2 (metallo-aminopeptidase): located in, IEA
- LKH1 (bifunctional aminopeptidase/epoxide hydrolase): located in, IEA
